GO term: interleukin-10 receptor binding
Species: Mus musculus
Database: Gene Ontology annotations
Description: Binding to an interleukin-10 receptor.
Identifier: GO:0005141
Parent terms: is a cytokine receptor binding; is a growth factor receptor binding
Aspect: molecular function
Evidence codes: IEA electronic annotation; ISO sequence orthology

Genes annotated directly (1):
- Il10 (interleukin 10): enables, ISO; IEA
